Organism: Homo sapiens
Source: Harmonizome dataset GeneRIF Biological Term Annotations
Set type: biological term
Association: gene-biological term associations from literature-supported statements describing functions of genes
Measurement: association by literature curation

Genes (135):
NLRP3, SELL, SPX, TAS1R2, SPTLC2, RHO, SRR, SLC4A11, SLC9A3, GSTT1, GALP, AS3MT, SLC12A2, AKR1B1, SLC15A1, AVP, AQP5, BST1, CCND1, MMP12, MTHFR, TERF1, RHOA, TBXA2R, CYP2E1,
POLK, TNF, AQP8, TRPA1, SPTLC1, TRPV4, SOD1, CLCN2, APP, TPI1, KCNN4, PLA2G2A, AHCY, ALB, SLC12A6, MB, HVCN1, HIF1A, CXCR4, GBA1, CA2, SNCA, CHRNA5, STAT1, STAR,
IFNG, CLDN2, UCP2, CHRNA3, AQP7, AQP9, CYP1A1, EDN1, TRPM8, HMOX1, PPARG, MTAP, CASP3, TRPV1, ADRB2, PCSK9, PRKCZ, H2AX, GNA13, STAT3, EXTL2, SLC2A3, SLC12A7, PSEN1, SLC1A3,
GHRL, MMP13, ERCC1, CHRNB4, IL4, IAPP, MIP, DMD, SLC2A1, BCHE, LGALS1, NPC2, PTPN1, AKR1C2, TAS1R3, SLC6A4, GNA12, PRNP, AVPR2, NLRP6, ADORA2A, CTSL, AQP1, CDKN1A, PMCH,
GRIN3A, SLC5A1, POLB, PTGS2, CDC42, SNAPIN, SAT1, SLC14A1, AQP2, CDH1, ANXA4, SLC12A5, SLC12A4, TP53, ANO1, AQP3, APLN, CYP2C9, CFTR, GAL, CASP1, LYZ, AQP4, SETD7, S100B,
CLDN16, ADM, NR3C2, CHEK2, MAOA, NEU2, IMPDH2, ENOX2, IL10, EGFR

Set: water
An inorganic hydroxy compound that has formula H2O. (Chemical Entities of Biological Interest Ontology, CHEBI_15377)
